Organism: Homo sapiens
Source: Harmonizome dataset PFOCR Pathway Figure Associations 2024
Set type: pathway
Association: protein-pathway associations extracted from figures in published literature
Measurement: association by literature curation

Genes (13):
- ACTR1B (actin related protein 1B)
- BMPR2 (bone morphogenetic protein receptor type 2)
- FOXH1 (forkhead box H1)
- GAS1 (growth arrest specific 1)
- NODAL (nodal growth differentiation factor)
- NOG (noggin)
- SHH (sonic hedgehog signaling molecule)
- SMAD1 (SMAD family member 1)
- SMAD2 (SMAD family member 2)
- SMAD3 (SMAD family member 3)
- SMAD4 (SMAD family member 4)
- SMAD5 (SMAD family member 5)
- SMO (smoothened, frizzled class receptor)

Set: PMC2689134__F4
Pathogenesis of holoprosencephaly (Pathway Figure Optical Character Recognition, )
Study: PMC2689134
Link: https://pfocr.wikipathways.org/figures/PMC2689134__F4.html
